CellMarker 2024
Organism: Mus musculus
Source: Enrichr
Each entry lists marker genes of a cell type.

Skeletal Stem And Progenitor Cell (SSPC) Cartilage Mouse: Pdgfrb, Cxcl12, Pdgfra, Grem1, Lepr, Itgav, Eng
Smooth Muscle Cell Artery Mouse: Cnn1, Tagln, Tpm2, Myl9, Myh11
Smooth Muscle Cell Mesodermal Precursor Mouse: Col1a1, Tagln, Eln, Myh10, Myh11
Stem Cell Lower Hair Follicle Mouse: Krt19, Krt15, Sox9, Gli1, Cd34, Lgr5
Stem Cell Stomach Mouse: Sox2, Tnfrsf19, Runx1, Lrig1, Msi1, Bmi1, Lgr5
Stem-like CD8+ T Cell Spleen Mouse: Xcl1, Tcf7, Slamf6, Pdcd1, Tox
Stromal Cell Lung Mouse: Col1a1, Pdgfrb, Pdgfra, Sparc, Mgp, Bgn, Thy1, Lgr6
Suprabasal Outer Layer Cell Skin Mouse: Krt6a, Krt5, Krt14, Krt79, Barx2, Cst6
Sympathoadrenal Cell Adrenal Gland Mouse: Phox2a, Hand1, Stmn2, Gata3, Phox2b
T Cell Blood Mouse: Cd4, Itgae, Cd8a, Sell, Pdcd1
T Cell Brain Mouse: Nell1, Itgae, Il2ra, Sell, Ikzf2, Mki67, Pdcd1, Cd44
T Cell Lymphoid Tissue Mouse: Cd4, Cd28, Cd3g, Cd3e, Cd3d
T Cell Meninge Mouse: Cd3g, Ptprcap, Scart1, Thy1, Tmsb10, Cd3e
T Cell Pancreas Mouse: Tgfb1, Cd81, Stat3, Cd3e, Rora
T Follicular helper(Tfh) Cell Bone Marrow Mouse: Il4, Il21, Cxcr5, Pdcd1, Icos
T Helper1 (Th1) Cell Undefined Mouse: Ifngr1, Stat1, Stat4, Klrd1, Il12rb1
T helper(Th) Cell Brain Mouse: Gzma, Ifng, Shkbp1, Tbx21, Cxcr6, Prf1
Thin Ascending Limb Cell Kidney Mouse: Dram1, Cdkn1c, Nol3, Nek6, Rnf182, Clcnka, Pcsk9, Nrgn
Tooth Progenitor Cell Embryo Mouse: Col2a1, Pax9, Col9a1, Sox9, Foxp2
Tubular Epithelial cell(TEC) Glomerulus Mouse: Slc12a3, Slc14a2, Slc12a1, Fxyd2, Umod, Aqp2
Tumor Associated Macrophage (TAM) Skin Mouse: Ms4a4a, Sparc, Cd72, Cpe, Cryab, Cxcl14, Trem2
Vascular Smooth Muscle cell(VSMC) Bone Mouse: Notch3, Rgs5, Pdgfrb, Pecam1, Myh11
Well-established Epicardial Progenitor Cell Heart Mouse: Wt1, Sema3d, Gata5, Tcf21, Tbx18
